long-chain fatty acid transmembrane transporter activity
Saccharomyces cerevisiae S288C, Gene Ontology annotations

Enables the transfer of a long-chain fatty acid from one side of a membrane to the other. A long-chain fatty acid has an aliphatic tail containing 13 to 22 carbons.

Identifier: GO:0005324
Parent terms: is a fatty acid transmembrane transporter activity
Aspect: molecular function
Evidence codes: IBA biological aspect of ancestor; IDA direct assay; IEA electronic annotation; IGI genetic interaction; IMP mutant phenotype

Genes annotated directly (4):
- RSB1 (phospholipid-translocating ATPase RSB1): enables, IDA PMID:28175317
- PXA2 (ATP-binding cassette long-chain fatty acid transporter PXA2): enables, IGI with FOX2 (has input oleoyl-CoA) PMID:18757502; IEA; IBA
- PXA1 (ATP-binding cassette long-chain fatty acid transporter PXA1): enables, IGI with FOX2 (has input oleoyl-CoA) PMID:18757502; IEA; IBA
- FAT1 (long-chain fatty acid transporter FAT1): enables, IMP PMID:9079682; IBA

Complexes and other annotated entities (1):
- Peroxisomal ABC transporter complex PXA1-PXA2: enables, IDA PMID:25118695
